Organism: Homo sapiens
Source: Harmonizome dataset GeneRIF Biological Term Annotations
Set type: biological term
Association: gene-biological term associations from literature-supported statements describing functions of genes
Measurement: association by literature curation

Genes (8):
LRP5, FTO, AGTR1, TCF7L2, MC2R, AR, CYP21A2, AGTR2

Gene set: adrenarche
